Organism: Rattus norvegicus
Source: miEAA, GO Annotations indirect mature

microRNAs (1):
- rno-miR-214-3p

microRNA set: regulation of lateral mesodermal cell fate specification (GO:0048378)
